microRNA: cfa-let-7c
Species: Canis lupus familiaris
Database: miRDB v6.0
Method: targets predicted by MirTarget, scored from 50 to 100; a score above 80 is most likely real

Predicted targets, score 80 to 90 (64):
- MAPK8 (mitogen-activated protein kinase 8)
- PRPF38B (pre-mRNA processing factor 38B)
- SEMA4F (ssemaphorin 4F)
- KLK10 (kallikrein related peptidase 10)
- FAXC (failed axon connections homolog, metaxin like GST domain containing)
- CRYZL2 (crystallin zeta like 2)
- ZBTB39 (zinc finger and BTB domain containing 39)
- PRTG (protogenin)
- RAB3GAP2 (RAB3 GTPase activating non-catalytic protein subunit 2)
- KLHL38 (kelch like family member 38)
- PPP1R15B (protein phosphatase 1 regulatory subunit 15B)
- GPATCH3 (G-patch domain containing 3)
- NEMP1 (nuclear envelope integral membrane protein 1)
- E2F6 (E2F transcription factor 6)
- BIN3 (bridging integrator 3)
- DUSP22 (dual specificity phosphatase 22)
- DNPH1 (2'-deoxynucleoside 5'-phosphate N-hydrolase 1)
- SEC16B (SEC16 homolog B, endoplasmic reticulum export factor)
- RAB11FIP4 (RAB11 family interacting protein 4)
- DDX19A (DEAD-box helicase 19A)
- PHACTR3 (phosphatase and actin regulator 3)
- MARCHF9 (membrane associated ring-CH-type finger 9)
- MED6 (mediator complex subunit 6)
- ZNF512B (zinc finger protein 512B)
- PALD1 (phosphatase domain containing paladin 1)
- RDH13 (retinol dehydrogenase 13)
- GALE (UDP-galactose-4-epimerase)
- FAM135A (family with sequence similarity 135 member A)
- NGLY1 (N-glycanase 1)
- IGF1R (insulin like growth factor 1 receptor)
- FRAS1 (Fraser extracellular matrix complex subunit 1)
- SOWAHA (sosondowah ankyrin repeat domain family member A)
- LIN28B (lin-28 homolog B)
- RIMOC1 (RAB7A interacting MON1-CCZ1 complex subunit 1)
- SPPL2B (signal peptide peptidase like 2B)
- TGFBR3 (transforming growth factor beta receptor 3)
- LALBA (lactalbumin alpha)
- RGS16 (regulator of G protein signaling 16)
- LRIG2 (leucine rich repeats and immunoglobulin like domains 2)
- PSD3 (pleckstrin and Sec7 domain containing 3)
- DMD (dystrophin)
- ALOX12 (arachidonate 12-lipoxygenase, 12S type)
- CEMIP2 (cell migration inducing hyaluronidase 2)
- ZNF35 (zinc finger protein 35)
- POLL (DNA polymerase lambda)
- KCTD21 (potassium channel tetramerization domain containing 21)
- FNIP1 (folliculin interacting protein 1)
- TIFA (TRAF interacting protein with forkhead associated domain)
- DTX2 (deltex E3 ubiquitin ligase 2)
- C25H8orf58 (chromosome 25 C8orf58 homolog)
- IL13 (interleukin 13)
- RGS6 (regulator of G protein signaling 6)
- CNOT6L (CCR4-NOT transcription complex subunit 6 like)
- CPEB1 (cytoplasmic polyadenylation element binding protein 1)
- NPHP3 (nephrocystin 3)
- GNG5 (G protein subunit gamma 5)
- RPUSD3 (RNA pseudouridine synthase D3)
- IGF2BP2 (insulin like growth factor 2 mRNA binding protein 2)
- RUMY1 (regulator of UNG2 and MKLN1 interacting yippee protein 1)
- DDX19B (DEAD-box helicase 19B)
- YOD1 (YOD1 deubiquitinase)
- PROX2 (prospero homeobox 2)
- TTLL6 (tubulin tyrosine ligase like 6)
- KLHDC8B (kelch domain containing 8B)

Predicted targets, score 90 to 100 (32):
FASLG, MAPK6, CLP1, ARHGEF38, NAP1L1, GATM, ZFYVE26, PBX3, STARD13, SPRYD4, DORIP1, COIL, ACTA1, MAP4K3, NHLRC3, SLC4A9, ARID3C, ATP8B4, CBX5, TTLL4, IGF2BP3, PGRMC1, HIC2, XKR8, ERCC6,
LRIG3, C1H19orf47, PXT1, FRMD4B, FNDC3A, FBXL12, ZNF322

Transcript models since retired from RefSeq, score 80 or more (142):
- XM_005615250
- XM_005637569
- XM_014120004
- XM_005632268
- XM_014112872
- XM_005625590
- XM_005629164
- XM_848143
- XM_014118106
- XM_014120352
- XM_014106692
- XM_005615761
- XM_005620295
- XM_005630843
- XM_005623489
- XM_014116766
- XM_014119639
- XM_014120003
- XM_005628956
- XM_005628959
- XM_014120470
- XM_005630512
- XM_547027
- XM_861041
- XM_003431985
- XM_005633239
- XM_005616157
- XM_005630126
- XM_847139
- XM_005615249
- XM_005618389
- XM_844638
- XM_014109701
- XM_005640192
- XM_005623609
- XM_005618387
- XM_014122355
- XM_014120006
- XM_005638154
- XM_849877
- XM_014112455
- XM_014107415
- XM_003433840
- XM_014122479
- XM_005620659
- XM_014116033
- XM_005641038
- XM_014117881
- XM_014120471
- XM_005620988
- XM_005635321
- XM_014114352
- XM_005630374
- XM_014111344
- XM_005639910
- XM_005630128
- XM_014119515
- XM_005640664
- XM_014111349
- XM_005640665
- XM_005641552
- XM_014111342
- XM_005615256
- XM_014119517
- XM_014108899
- XM_014118125
- XM_005638522
- XM_005641037
- XM_014107367
- XM_014117818
- XM_005638144
- XM_005635472
- XM_014113989
- XM_005636618
- XM_005637483
- XM_546814
- XM_014116031
- XM_005632267
- XM_014107178
- XM_005615251
- XM_005628957
- XM_014120692
- XM_005630373
- XM_005641551
- XM_005629163
- XM_005620658
- XM_014119183
- XM_005615254
- XM_005640191
- XM_005639968
- XM_014120005
- XM_014116767
- XM_014118865
- XM_014111343
- XM_014119516
- XM_014110452
- XM_005638143
- XM_005625561
- XM_005616566
- XM_014113509
- XM_014110449
- XM_005641030
- XM_014118169
- XM_005639970
- XM_014122106
- XM_014109382
- XM_014113990
- XM_005615252
- XM_005628960
- XM_014117435
- XM_003431802
- XM_543942
- XM_005616569
- XM_005638142
- XM_014106693
- XM_850079
- XM_005630146
- XM_014109574
- XM_014114613
- XM_014111347
- XM_005641032
- XM_014121604
- XM_014113209
- XM_005629564
- XM_014119210
- XM_014119519
- XM_005630513
- XM_005639911
- XM_014108288
- XM_014107177
- XM_005635322
- XM_014108282
- XM_014118107
- XM_014112459
- XM_005621282
- XM_005616568
- XM_538813
- XM_014114179
- XM_005639420
- XM_540181
- XM_005641029
- XM_014111346
